GO term: galactose:sodium symporter activity
Species: Homo sapiens
Database: Gene Ontology annotations
Description: Enables the transfer of a solute or solutes from one side of a membrane to the other according to the reaction: galactose(out) + Na+(out) = glucose(in) + Na+(in).
Identifier: GO:0015371
Parent terms: is a galactose transmembrane transporter activity; is a carbohydrate:monoatomic cation symporter activity; is a solute:sodium symporter activity
Aspect: molecular function
Evidence codes: IDA direct assay

Genes annotated directly (1):
- SLC5A1 (solute carrier family 5 member 1): enables, IDA PMID:34880492; IDA PMID:35077764
